Gene list: actomyosin structure organization
Species: Homo sapiens
Database: Harmonizome dataset GO Biological Process Annotations 2015
Description: A process that is carried out at the cellular level which results in the assembly, arrangement of constituent parts, or disassembly of cytoskeletal structures containing both actin and myosin or paramyosin. The myosin may be organized into filaments. (Gene Ontology, GO_0031032)
Link: http://amigo.geneontology.org/amigo/term/GO:0031032
Set type: biological process

Genes (74):
ACTC1, ACTG1, ALKBH4, ANKRD1, ARRB1, BMP10, CAPN3, CASQ1, CASQ2, CDC42BPA, CDC42BPB, CFL2, CFLAR, CNN1, CNN2, CNN3, CSRP3, CUL3, EPB41L4B, EPB41L5, F11R, FHOD3, ITGB1, ITGB5, KCTD13,
KLHL41, KRT19, KRT8, LDB3, LIMCH1, LMOD1, LMOD2, LMOD3, LURAP1, MEF2A, MYBPC3, MYH10, MYH14, MYH3, MYH6, MYH9, MYL2, MYLK3, MYO18A, MYOZ1, MYPN, NEURL2, NKX2-5, OBSCN, OBSL1,
PDCD10, PDGFRA, PDGFRB, PHACTR1, PRKAR1A, PROX1, PTK2B, RACGAP1, SIX4, SORBS1, SRC, SRF, TCAP, TMOD1, TMOD2, TMOD3, TMOD4, TNFAIP1, TNNT2, TPM1, TRPM7, TTN, XIRP1, ZYX
